Organism: Gallus gallus
Source: Gene Ontology annotations
Aspect: molecular function
Evidence codes: IEA electronic annotation; ISS sequence or structural similarity

Genes annotated directly (1):
- GLUD2 (glutamate dehydrogenase 2): enables, ISS; IEA

GO term: L-glutamate dehydrogenase (NADP+) activity
Catalysis of the reaction: L-glutamate + NADP+ + H2O = 2-oxoglutarate + NH4+ + NADPH + H+.
Identifier: GO:0004354
Parent terms: is a L-glutamate dehydrogenase [NAD(P)+] activity
